nateglinide
Homo sapiens, DSigDB

Evidence: approved drug, PubChem bioassay activity

Targets (7):
- CYP2C19 (cytochrome P450 family 2 subfamily C member 19)
- CYP2C9 (cytochrome P450 family 2 subfamily C member 9)
- ABCC8 (ATP binding cassette subfamily C member 8)
- CYP1A2 (cytochrome P450 family 1 subfamily A member 2)
- CYP2D6 (cytochrome P450 family 2 subfamily D member 6 (gene/pseudogene))
- CYP3A4 (cytochrome P450 family 3 subfamily A member 4)
- KCNJ11 (potassium inwardly rectifying channel subfamily J member 11)
